Organism: Homo sapiens
Source: Harmonizome dataset COMPARTMENTS Text-mining Protein Localization Evidence Scores
Set type: cellular component
Association: protein-cellular component associations from automated text-mining of biomedical literature
Measurement: association by text-mining

Genes (11):
SLC35B3, IGF2BP3, PRKACB, IGF2BP2, CCL15, IGF2BP1, CNOT1, TCEA1, UBE2H, IGF2, CREB1

Set: hulc complex
A ubiquitin-conjugating enzyme complex that contains two RING finger proteins, which have ubiquitin ligase activity, in addition to a protein with ubiquitin-conjugating enzyme activity; catalyzes the ubiquitination of histone H2B at lysine 119 (or the equivalent residue). In Schizosaccharomyces the subunits are Rhp1, Brl2/Rfp1 and Brl1/Rfp2. (Gene Ontology, GO_0033503)
